# positive regulation of connective tissue growth factor production (GO:0032723)

Organism: Homo sapiens
Source: miEAA, GO Annotations indirect mature

microRNAs (32):
hsa-miR-30c-5p, hsa-miR-4789-5p, hsa-miR-190a-3p, hsa-miR-135a-5p, hsa-miR-4495, hsa-miR-411-3p, hsa-miR-203a-3p, hsa-miR-1277-5p, hsa-miR-144-5p, hsa-miR-30b-5p, hsa-miR-625-3p, hsa-miR-5007-3p, hsa-miR-200c-3p, hsa-miR-30e-5p, hsa-miR-30a-5p, hsa-miR-5695, hsa-miR-139-5p, hsa-miR-30d-5p, hsa-miR-380-3p, hsa-miR-138-5p, hsa-miR-200b-3p, hsa-miR-519e-5p, hsa-miR-379-3p, hsa-miR-4455, hsa-miR-5011-5p,
hsa-miR-574-5p, hsa-miR-519d-5p, hsa-miR-6867-5p, hsa-miR-142-3p, hsa-miR-515-5p, hsa-miR-511-3p, hsa-miR-124-3p
